GO term: murein tripeptide carboxypeptidase activity
Species: Escherichia coli K-12
Database: Gene Ontology annotations
Description: Catalysis of the reaction: L-alanyl-gamma-D-glutamyl-meso-diaminoheptanedioate (murein tripeptide) + H2O = L-alanyl-D-glutamate + meso-2,6-diaminoheptanedioate.
Identifier: GO:0061473
Parent terms: is a metallocarboxypeptidase activity
Aspect: molecular function
Evidence codes: EXP inferred from experiment; IDA direct assay; IEA electronic annotation

Genes annotated directly (1):
- mpaA (murein tripeptide amidase A): enables, EXP PMID:12511517; IDA PMID:22970852; IEA
